core mediator complex (GO:0070847)
Drosophila melanogaster, FlyEnrichr library GO Cellular Component 2018

Set type: genes annotated to a Gene Ontology cellular component

Genes (11):
- kto (kohtalo)
- MED14 (Mediator complex subunit 14)
- MED17 (Mediator complex subunit 17)
- MED18 (Mediator complex subunit 18)
- MED26 (Mediator complex subunit 26)
- MED31 (Mediator complex subunit 31)
- MED4 (Mediator complex subunit 4)
- MED6 (Mediator complex subunit 6)
- MED7 (Mediator complex subunit 7)
- MED8 (Mediator complex subunit 8)
- skd (skuld)
